MECOM (MDS1 and EVI1 complex locus) (part 2 of 5)
Homo sapiens, GTRD 20.06

Method: at least one ChIP-seq meta-cluster of the factor in the promoter, -1000 to +100 bp from the transcription start site

Bound genes, continued:
ENSG00000187695, PSMD7, RAD1, PFKM, ENSG00000244560, ENSG00000226864, DPF1, DNAJB2, MIR4754, LBX2, VN1R106P, IKBKG, ZNHIT1, SUCLG2-DT, STAM-DT, RAE1, TRAP1, ZBTB26, ATP2A3, RUBCN, AC073333.1, ZNF252P-AS1, C6orf62, LINC02458, ENSG00000237021,
AIDA, LOC105371006, MRPL22, NUDT22, SMARCC1, PEX11G, OSBPL1A, ENSG00000230313, KLHL28, NET1, ZNF653, NDUFB2-AS1, OR4V1P, SPIRE1, HELB, TMEM87A, ENSG00000257135, TRIM47, NANP, COPS7B, TOR1B, FZD5, ITIH3, DUSP10, MYL12-AS1,
RNU6-9, METTL22, MSL1, GANC, SLC39A9, TMED7-TICAM2, MIR432, SUCLA2, ARHGAP29-AS1, LINC02481, RPS20P28, RCOR1, CCT6B, ENSG00000237835, PRPF39, PIR, ZNF721, STX16-NPEPL1, YTHDF3, PES1, SLC24A1, C6orf136, ENSG00000268186, ENSG00000205622, CALB1,
TFIP11, MEIS3, ATP5F1B, RPL21, F11R, TSHR, DEAF1, PACC1, KLHL24, CD83, AC006483.2, ENKD1, KHDC1-AS1, SLC25A16, GALK2, MYCNOS, DDX56, AC083900.1, MSC, AC112219.2, VSTM5, KIF1B, EIF4EBP3, ERAP1, SAC3D1,
AC015802.4, LMBR1L, SNRPD2, APPL1, FAM133B, PLEKHO1, ENSG00000236834, TTC4, CRTC3-AS1, AC005779.2, MSL3P1, RIPK3, DDX42, AC110048.2, CASP6, LINC02901, CCDC92B, GLB1, VAMP4, ENSG00000257433, ENSG00000229291, TCN2, SULF2, SCYL3, PDE2A-AS1,
TTC21A, FBXO42, GXYLT2, TBC1D28, CYP2U1, TMEM70, OR10AA1P, SLC28A2-AS1, VAV2, TTC9C, EIF2D, FZD7, GOLT1B, ENO3, KEAP1, TRMT10A, TRNAU1AP, ZNF217, SEPTIN7P13, ENSG00000196295, ARL6IP6, LGALS1, IGLL5, BMP8A, KRT18P46,
LINC02642, MIR4452, PIK3CD, IGSF9, UTP23, C2orf15, RNF10, GLRX, IQGAP1, ENSG00000232115, B3GNT8, OAZ2, GFI1B, EML2-AS1, HYCC2, SLC12A5, ARID3A, ZKSCAN4, ST20-MTHFS, MGAT4A, ENSG00000255730, TANK, ENSG00000282501, SRP68, RNU6-107P,
RUNX1T1, OTUD3, PABIR2, SVIL-AS1, MIR4519, PDE1C, ENSG00000237382, SLC25A24, COP1, SH2D2A, NKTR, NAA20, AC090970.2, TBATA, BORCS5, PITPNB, TXNDC17, DELE1, FOCAD-AS1, MALRD1-AS1, ABCC11, AL160408.2, MYG1, CCDC167, KEL,
RBM4, ZNF213-AS1, TBXA2R, ENSG00000273721, THOC5, PPME1, CSHL1, ENSG00000248668, AC021134.1, MIR3180-4, ENSG00000259602, KCNG4, RHBDD2, ABCF3, ADGRA3, ENSG00000232098, CSTF3-DT, ZNF74, ENSG00000158169, NEBL, LNCATV, A1BG-AS1, MTMR9, ENSG00000256756, ENSG00000215158,
FAM120C, PNO1, PREX1, ENPP4, GEMIN8, MRPL24, ENSG00000260018, ENSG00000270299, ZNF471, MAD1L1, RNY3, VCP, JCAD, NUTF2, PPP1CC, BAZ1B, AC008764.7, ENSG00000271853, GPHN, AP001180.2, CYP39A1, RNU6ATAC32P, TRAPPC2B, MT-ND5, ENSG00000279809,
ENSG00000279719, EVL, BTG3-AS1, CIMIP6, LCN8, PKM, H4C16, TGIF1, SLC27A6, C11orf98, KCNN4, RCHY1, LRP2BP, TRIM40, SNORD24, ORAI2, AC016717.1, ENSG00000275559, DEPTOR, HEMGN, DENND4C, ENSG00000237945, SNORD83A, UBR4, CCL2,
DENND2B, ALDH5A1, AP006621.4, FABP5, ENSG00000257477, RNF182, RPL26, UMPS, VPS13B-DT, ZC2HC1A, AC099508.1, ATP8B3, STK38, ENSG00000277324, ABCA5, MEAK7, ABCC2, AC121338.1, SMC4, F2R, RBM33, DCUN1D5, P2RY10, ADGRE2, TTPAL,
ZNF529-AS1, ENSG00000267595, KIAA0930, USP30, USP6NL-AS1, AC006157.1, GAB3, IST1, CCL4L2, ENSG00000176700, FRG1BP, C1orf52, AL731577.2, DACT3, ENSG00000234104, FAM161B, KIAA1549, SNORA75B, ZNF532, AC020659.2, LINC00933, ENSG00000282697, ZNF800, SEPTIN8, DDX1,
LOC124900637, GSK3B-DT, DNAJB12, ENSG00000229204, PTPA, BOLA2P3, POLR3K, PLEK, PAH, KCNT2, PRORP, SEMA6C, PEX1, SOCS2, BDNF-AS, NDUFS3, ZNF585A, PREB, BICDL1, MIR4744, MOSPD2, TNFSF4, ENSG00000261485, INPP1, TOMM22,
ENSG00000214145, ZNF407, SRRM2-AS1, ENSG00000270419, PPM1L, ZNF518A, PRR13, SMIM29, ZFP36, AC002470.1, ENSG00000261416, DAPK2, PARVB, CLP1, ANKDD1B, RFTN1, SNRPB, ZNF8-ERVK3-1, ARHGAP31, ATP13A1, CPB2-AS1, ROBO4, SNRNP35, ENSG00000223503, SMCO4,
FOXO3, ENSG00000270209, CD19, MTFMT, SRGAP1, AC005288.1, UBE2G1, LHFPL6, NRAS, TOMM7, LY9, PPP1R15B, SRP54, TSTD2, STAC3, AC098934.4, NCOA2, PARAIL, JAK1, STK40, LIX1L-AS1, ONECUT3, KANSL2, HDAC2, HASPIN,
LPP, LOC105375635, MISFA, GPHRB, DIABLO, CEP192, RNU6-185P, GID8, COQ8A, ADM, ENSG00000175779, HGS, RPL32, PRELID3A, MBD2, TREX1, ENSG00000267852, TMEM45A, SPI1, B4GALT7, TNFRSF10D, RAB27B, ATG10, RIC8A, TSPAN3,
NINJ2-AS1, LOC101927572, RAB30-DT, MIR6825, ENSG00000230585, ENSG00000263212, CRAT37, GPNMB, INTS15, DCTN1, RN7SL521P, ZP3, MIR3180-5, STON2, HNRNPU, ACBD3, ENSG00000276375, PNPT1, FTCD, ENSG00000262803, SPIRE2, RPL7L1, AL353708.3, ITPK1, TPP1,
ZBTB9, SLC38A6, MKNK2, GMPR2, ENSG00000254091, SPATC1L, CYP2E1, ENSG00000256966, MZT2B, MRPS18C, RNF138, ENSG00000254678, ZNF148, NEDD4, ZNF747-DT, AC008406.3, ENSG00000213857, PEBP4, ENSG00000265008, TRBV10-1, ELAC2, AL021878.2, AC100793.2, MAGI2, MROH8,
SOCS4, NIBAN1, METTL8, HMGN4, RASA1, ZNF566, SHROOM3, EPM2A, SAXO1, ZFYVE26, ATP5F1E, RPS6KL1, RAD54L, PSME4, DGAT1, MIR4435-2HG, SPPL2A, SH3BP5L, LPCAT4, CBX3, YPEL2, PILRA, CEP290, GSDMC, KCTD17,
IKZF3, ENSG00000204709, AC096649.1, ITGA2, NEK7, FOXD1, C19orf47, MAP3K5, ENSG00000245958, CWC25, MIXL1, RNPC3-DT, ENSG00000236939, FBXO11, RC3H2, MTHFD1, TCF7L2, ENSG00000249494, HNRNPL, ZNF574, AMACR, HIC1, LEMD1, FAAP24, CLDN7,
HDHD5, ETFBKMT, ORMDL1, SLC7A5, TBL3, GUSBP11, KIF25, PKIA, ID2-AS1, PIK3AP1, WDR36, GIRGL, RAB1A, NANOS1, LOC124905092, SELENOH, ENSG00000253413, AC134682.1, AC121338.2, H2BC21, LOC105372295, ENSG00000260282, DAPK3, FASTKD5, PUDP,
ELMOD2, CLPTM1L, MMUT, APOL2, TBCCD1, NLRC4, LYPD1, FOXK2, CARTPT, ENSG00000281656, APRT, AC080013.5, AC131235.3, RPL34, SCYL2, LRIG2, MIR5696, UBA6, TTC16, CDNF, MAP3K12, ENSG00000276116, ENSG00000219375, ENSG00000259467, TMC4,
ATF7IP2, TCOF1, ENSG00000198923, SRD5A3, NRDC, RTN4R, TBK1, MAN1A1, LINC00489, PSKH1, PHPT1, STOX1, ENSG00000249240, ATL3, DIRC3, N4BP3, FAM91A1, C16orf95, RIDA, CHMP4A, ENSG00000279691, ENSG00000280186, ENSG00000223506, COPB1, HELLS,
ENSG00000181222, RGS19, NOP53-AS1, GTF3C1, CORO2A, BAZ2B, NR4A1, ZNF518B, WAPL-DT, SLC38A9, AC104664.1, DDX3X, MITF, MAML2, ENSG00000272053, TSLIG2, MIR4425, ENSG00000254779, HPS3, ZNF511-PRAP1, RNF39, GMDS, ABCF2, MCPH1-DT, LMNA,
RBM14, CGAS, ENSG00000260927, EFEMP2, OR51A9P, POLR2I, POLR2B, ENSG00000274798, SYCP1, NKG7, SLC44A3-AS1, HAT1, HP1BP3, AJUBA, CPSF3, RPS4X, P4HA1, HCP5, SCAF4, ZNF311, CTDSPL, CHDH, SEZ6, RAD52, NORAD,
DQX1, LILRA5, ENSG00000271938, APBB1IP, CPPED1, WDR45B, ADHFE1, ENSG00000229266, DUSP15, ABR, PRKCSH, NDUFC1, TSPOAP1-AS1, MCF2L, CIMAP2, PGR, ZCWPW1, DLX2, ENSG00000259319, FURIN, AC135050.4, GZMA, UBTF, HMGN1P13, ENSG00000229473,
PPT1, COQ7, ZNF230, PGLS, POLH, FGD3, LPAR2, ENSG00000267507, ENSG00000231856, CFAP73, SNORD43, RPL23AP52, ZAR1L, ZNF10, CYCS, MIR4733, ANKRD37, INTS6, PCAT7, ABRAXAS2, EEF1G, MRPL3, BTBD2, SLC4A5, ENSG00000242358,
CSTPP1, BCRP8, FBXW9, ENSG00000231265, SSRP1, MARF1, LINC01409, AMN1, HMGXB4, LOC105378482, COQ10A, ENSG00000270269, ENSG00000176923, RNF115, REV1, NUDT18, LOC124900246, THRAP3, MIR762HG, TBC1D1, APH1A, ENSG00000254780, SDC3, PRKCI, COX4I1,
KLHDC1, CAPG, ENSG00000279767, MT-CO1, ENSG00000266473, SSU72, KIAA0319L, GATA3, SCLT1, ZNF683, SLC25A28, PKP4, RCN3, ZFAND6, ELOVL1, CDC123, AP001107.2, DMKN, MMP10, MIR223HG, NUDT16L2P, INPP5D, MROH7, AC106052.1, RAB3D,
TAP2, RANGRF, ENSG00000268282, PRPF19, VTRNA1-2, ATAT1, P3H1, MINDY4, HMBOX1, PNPLA8, SCFD1, SETD1A, PRF1, AC009403.2, TRGV5P, ZC3HAV1L, SNAPC5, IGLVV-66, NT5DC1, ATL2, ENSG00000280440, FYTTD1, RPL23AP65, LINC03065, THBS4-AS1,
MYCT1, SERPINI1, PLEKHA5, MPHOSPH6, MOGS, IQGAP3, LINC02800, ENSG00000241975, ENSG00000236816, SVBP, MTERF3, NRROS, CHP1, ENSG00000215154, NSD2, RNU6-274P, AC120042.3, PDAP1, FER1L4, LOC124902629, UGT2B7, MORN5, LERFS, DNASE1L1, CHRNA5,
CCM2, OSM, ENSG00000235050, OXA1L-DT, MIR3913-1, ZNF568, ENSG00000236277, ENSG00000270761, LOC105375750, ENSG00000236216, UGGT1, GTF3C2-AS2, CUL4B, SH3RF2, WAS, GTF3C2, MOAP1, NPHP1, PSAT1, ZNF674, AKAP9, ITLN2, ENSG00000255234, GPR108, VCPKMT,
SAYSD1, PPP3R1, LILRB3, CXXC1, BRD3, SLC9A6, PIK3C2B, PRNP, TRGV7, AL162727.1, SIGLEC12, TLCD3A, SLC35G2, MGST3, SKP2, CYB5D2, UTP14A, PRPF8, FUBP3, TRPC4AP, FCGR2A, DNAJC3, GXYLT1P5, TMBIM1, STK4-DT,
ENSG00000230658, STXBP6, CCPG1, TARS1, WDR43, AC091045.1, MIR4661, CENPQ, OST4, AL135960.1, KIF17, AC008735.2, ENSG00000278822, SLC33A1, AC004637.1, ARRB1, ENSG00000259372, SAMTOR, TRAV18, SHF, TMEM123-DT, ZBED5, FAM13A, TINAGL1, PRMT3,
ZNF747, SERF2, RN7SKP276, CCDC69, CCNB3, SLC2A9-AS1, APOL3, ADAP1, TMA7B, CAND1, AC079447.1, MIR548AA1, IGLV3-25, TAF2, ENSG00000261303, C16orf46-AS1, RAMP1, ASF1B, AC012313.7, GABBR1, CUEDC2, NASP, HEY1, PITPNA-AS1, SETD2,
C16orf95-DT, ENSG00000223508, EIF2AK4, MCM7, CASC11, TAF15, NPY6R, ALG3, PTK2, ENSG00000261332, ENSG00000282996, ENSG00000251537, MYL12B, SURF2, TBCEL, TAGAP, NUDT14, ENSG00000148362, METRNL, AP006748.1, Z98752.4, ENSG00000235042, ENSG00000259349, ENSG00000259242, LLGL2,
TAX1BP3, DNAJA4-DT, ENSG00000271586, CIRBP, NANOS3, ENSG00000142539, INMT, SVIL, PDPN, ZG16B, NDUFA8, DNAJC11, ZNF443, CLN8, TK1, DPY19L3, AFMID, AARS2, DDX60, GPD2, LINC01036, NABP2, TMEM63B, KRT18P53, AP2A2,
MAP3K13, H1-3, ZNF106, SLC12A9, C5orf34, SUCO, GPBAR1, ENSG00000231920, ENSG00000258017, LINC01132, AC092903.2, ENSG00000249679, ENSG00000276805, ENSG00000250508, NUP50, RASAL2, TRIP11, DNAJB6, HMGN1P15, FAM219B, THEM6, TBL1XR1, MED21, PNRC2, ENSG00000232240,
APOLD1, CSE1L, ENSG00000272694, AC005479.1, KIF2A, VSIR, JKAMP, B4GAT1, ELP2, SMIM7, PRKCQ, ZNF180, HYAL3, POLR2E, ALG14, KDM4C, POLR3C, PHF3, HES6, GIMAP1-GIMAP5, ENSG00000228393, ZNF487, SMAD1, MIR3680-2, ENSG00000255339,
ENSG00000261147, GRIK4, TIMMDC1, ATP6V1B1-AS1, PROSER3, STYK1, SNAP47, ELK3, SIAE, SPAG6, EP300-AS1, RN7SL338P, ITGA2B, CEP128, WDR53P1, HNRNPR, IGLVIV-53, MMS22L, SH3RF3, ENSG00000280233, PHKG2, MRS2, AC125494.1, MIR22HG, CITED2,
YJU2B, APPL2, GOLIM4, ZNF428, PUS7L, AC007686.2, KLRC2, TFAP2E-AS1, ACR, WARS2-AS1, BICRA, PDCD10, LINC00856, PSME2, PDGFB, HEBP1, NRN1, EGLN2, IL1B, MARCHF5, HOXA6, AL357874.2, SOX9, CASS4, POLI,
VASH1, BMS1, AL450322.1, AC092941.1, ADGRF5P1, LRCH1, ENSG00000227133, ZNF398, ENSG00000214439, CDR2L, TRPM6, PAFAH1B2, PCGF3-AS1, C1RL, NFKBID, USE1, PHKA2, SEC61G, CORO1A, DIMT1, ERLIN2, SLC16A14, SRPK3, VPS53, RPS5,
AC092336.1, DICER1, SF3B1, KIAA0513, UBXN10, ENSG00000237879, SLC29A1, ERVFRD-1, AC245088.2, EIF1B, PPP1R11, FADD, PHF20L1, GTF2IRD1P1, SYAP1, GIN1, ENSG00000254979, LOXHD1, SPTLC2, PPFIA3, FAM21EP, EIF4EBP1, AC004908.2, ENSG00000277583, LOC101927588,
ARL5B, ZNF295-AS1, ARFRP1, OSBPL10, RNU7-138P, LINC01778, HECW2-AS1, CPNE8, TAL1, RAVER2, HNRNPA1P49, AC008060.4, CD52, ENSG00000240535, ENSG00000251604, CRAT, ENSG00000254273, UBE2M, OSR2, PABPC4, PTPRA, JMJD8, MAP3K9, DIAPH3, CRYL1,
PIN4, IRF6, RNGTT, CRACR2A, OR5H4P, SSB, MYOM1, PIGO, ENSG00000239944, ADPRM, SLC17A4, MIR1302-3, MLF2, ENSG00000235910, RPS7, ARLN, EFHC1, MAPK1, ACAD10, TOP3B, IL2RG, GALNT7-DT, PIP5KL1, WDR38, MRPS27,
TRIM27, AL161668.1, RNU6-1018P, SLC9A4, SDK1, PLOD3, CCL4, GDAP1, IRF2, GLOD4, TMEM62, ATAD3A, MIR4301, LIN7C, C12orf75-AS1, ENSG00000232606, AC138466.1, RPS3AP44, H3C10, ENSG00000227938, MCTS2, IFT46, PDGFC, BSG, ZNF432,
TOPBP1, CD6, SLC38A2-AS1, GAA, ELL2, MACC1, SYS1, H2AZ1, TGDS, SERGEF, ENTPD3-AS1, ENSG00000277524, MAPK1IP1L, IRS2, ENSG00000255838, KPNA2, DIP2A, MRPS23, AC068189.1, ENSG00000226822, WDR48, LINC02090, FBXO7, TMEM243, C1RL-AS1,
ENSG00000227110, ME3, ENSG00000255921, ENSG00000272078, RPL6P7, DDX54, AP3B2, FANCB, AC103591.3, EWSR1, CMC2, RAB37, TM4SF4, HNRNPLL, NCAPG, AL139120.1, MIR3665, RNU6-263P, FPGS, SLC8B1, ENSG00000273512, MTRF1, BMS1P4-AGAP5, PHLDA1, ESD,
AKNAD1, CHSY1, TBC1D10B, CCDC91, RPA2, FCHO1, RPL23AP79, BEGAIN, ENSG00000226419, BAG4, AL132819.1, DDOST, CXCR4, GPSM3, LOC105371430, DHX40, ANKRD54, DMXL1, UBE2H, HMGN2, LCP1, LMF2, PDE8B, TEX10, ZNF200,
AC100778.2, CD2BP2, HAND2, RAC3, GNL3, AP3S1, TIPRL, PTDSS2, ENSG00000268758, CFAP69, DHTKD1, ZNF561, AGAP2-AS1, CEBPB-AS1, COL9A2, TTF1, B4GAT1-DT, CATSPERD, MAP3K7, C17orf67, ORC5, RASAL2-AS1, RAD51-AS1, TSPAN32, MANEAL,
LINC02747, TBKBP1, TNFSF13B, TZMP1, MIR191, AC104472.1, JAK2, ENSG00000262962, RC3H1-DT, FLVCR2, TM9SF3, CD63, PIGC, LMNTD2, CBLN3, LRP11, LEMD3, PANK1, SLC41A2, GTF2I, ZNF567, EXTL3-AS1, USP11, AKAP5, ZNF33B,
PKN3, STK4, RTL10, UBAP2L, HECTD3, ENSG00000280167, GOLPH3, SEPTIN7, PAK2, ENSG00000267552, BPTF, ABCB9, LINC01262, CPT1B, ANKRD34C, ENSG00000204003, BCRP3, ENSG00000233008, SUGP1, BZW1-AS1, EMC4, TRIAP1, ANKRD13C, MRPL52, CRAMP1,
VPS13A, PGS1, AL670729.2, SEPTIN7P6, PABPC1L, NAA30, PCOLCE-AS1, EPG5, MRPL54, SEMA6A, MCRS1, ENSG00000226912, KLHL18, CHRNA6, CFAP184, B3GNT3, RORA-AS1, WNK1, ZMAT2, NSUN2, ABCC5-AS1, PLXNC1, BRI3, AF131216.4, ZDHHC14,
C11orf24, SART1, CRBN, ENSG00000237601, CACYBP, SLC7A6, P2RX4, ENSG00000133961, IARS2, CDKN2AIP, CREBL2, SUGCT, MAU2, XRCC6, BAIAP2L2, ENSG00000223799, PIGL, ENTPD1, PSIP1, STX6, ST7-OT4, IDH3B, CLECL1P, SPINT1, KIF23-AS1,
MB, SEC63, AC092279.1, PPM1F, KARS1, RBM6, LINC00278, FSTL3, GPR3, ASH1L, ENSG00000225216, SOCS3-DT, CORO7, ZNF570, ZBTB17, ENSG00000262587, NLGN2, UBAC1, TNK2, TIMM17B, AC098820.3, ZNF791, LOC105370969, PCCA, MAT2A,
ENSG00000279692, WASHC4, SAMD4B, HCFC1, USP49, EYA1, ENSG00000255641, RAB25, LPAR5, ERLN, COX6B1P6, C1D, NDRG2, LOC644169, MYADM, ZNF444, SIRT4, TNFRSF10B, CACUL1, SMG7-AS1, HYKK, ZC3H18, EMILIN2, TOM1L1, DEPDC5,
SLC35E4, MIR4736, WDR70, ENSG00000259677, COMMD10, TIPE2, NFAM1, ENSG00000275468, ABL1, SELL, FOXN3, ATG14, GLIDR, CD27-AS1, QRFP, AC001226.1, ENSG00000272647, CDK1, INSIG1-DT, GALK1, TFIP11-DT, GET1, AP000350.6, NFE2L1-DT, TUBA3FP,
LILRA1, GBA1LP, MTMR9LP, ANAPC11, CLBA1, LRGUK, CHURC1-FNTB, BIN2, TADA3, MPP7, ALDH3A2, LINC01694, SP4, AZIN1, ENSG00000279766, FAM107B, HERC1, NBEAL1, DSCC1, KLF3, YIPF4, SEC23A, SOX12, RASIP1, IL17RE,
GINM1, BRD4, TNRC6A, ENTPD5, MIR182, FMNL3, ADARB1, NUBP1, ENSG00000281311, SETBP1, NPDC1, VARS1, CLU, PSD4, PPM1A, UTP20, SELENOK, CAPN8, SLC12A9-AS1, AARSD1, SNHG3, ENSG00000254483, IER3, PTPN23-DT, DYNC1I2,
ENSG00000260430, MRPL20, YME1L1, GABRB2, CD109, ENSG00000182621, TEX14, CUTALP, ZNF596, ZBTB48, TRIM16, HAGH, ENSG00000201581, COPZ1, SF3A1, CALR, VPS35, EVI5, ENSG00000277108, TRIM58, AC011131.1, RNF111, BCL2L13, PEMT, SHQ1,
GRIK1-AS3, AL391069.3, MCEE, PAM, RALGAPA1P1, DTD2, ERC1, LCA5, ENSG00000206828, DEF8, NEAT1, LEPROTL1, FAM241B, TRAPPC9, ENC1, AC100830.3, ENSG00000216775, NEK3, CEP120, GABPA, AKAP3, TG, LINC01962, RN7SKP168, TARS2,
TRAJ7, CTB-30L5.1, AL138966.2, SYPL1, ENSG00000248685, SSU72-AS1, FBXL12, RBM15-AS1, MIR4705, ENSG00000278144, MRPL53, SSR3, PIERCE1, CFH, AC243829.1, TRAPPC6A, BPI, LYPLA1, UCP3, LINC01970, TRIM66, ALDH3B2, CFAP57, LAMTOR1, AC020978.4,
L2HGDH, CACNG8, STOX2, ENSG00000231770, NBPF9, SCAMP1, NPY1R, LOC105369908, WDR76, TBCD, CDC25B, RACK1P1, AC005342.2, SLC7A10, UNC5B-AS1, INTS14, UBQLN2, VPS72, ENSG00000259389, TIALD, BICDL2, ZNF25, RN7SL774P, LINC01990, KCNK13,
AURKA, CES1, UBAC2, NDST3, CSNK1G2, ENSG00000256500, LOC124900318, SOX10, KNG1, CIAPIN1, CCDC24, MEIS2, DHX35, ENSG00000267653, ZNF420, OTUD7B, CEP43, ENSG00000218672, MED23, ST3GAL6, HTRA3, S100A16, IRF2BPL, ENSG00000280211, DGLUCY,
S100P, AC105177.1, MYO1C, ELN, UQCRH, TMEM167A, ZBTB12, ENSG00000278193, AC093249.2, TMEM167B, EIF4EBP2, LRRC49, ESF1, FBXO38, HIKESHI, ENSG00000243781, LEF1, SNORA38, ENSG00000225981, CDKL1, TAF5LP1, NAP1L1, SESN1, CDKN1B, DUT,
C5AR2, AC009950.1, CAMSAP2, C3orf80, RPSAP31, AAGAB, TLK2, AC096992.2, TMEM154, SNORD104, XRCC3, TLX1NB, P2RX5, KATNAL2, AC021422.1, TRAV8-4, LGALS8, IL9R, NMI, PCDH9, FKBP7, TP53BP2, DHDDS, SCIMP, ADCK1,
MYLK3, FOXO1, CCT2, SYCE3, SNHG25, ARL6IP4, MRGPRX2, TOPAZ1, HDAC11-AS1, AC147651.3, NDUFA10, STARD5, TMEM14C, LDB1, DNAJC9-AS1, LEF1-AS1, ENSG00000258759, LINC02321, SH3BGRL3, SMAD6, RSU1, PIGZ, DMWD, RBM48, TMEM41B,
MLH1, PPP1R12A, CASC3, ENSG00000217094, AC013394.1, H2BC11, CRYGEP, MAP4, AC026691.1, KCTD20, AL627171.1, MUS81, EXOC5, BLCAP, ENSG00000279431, TRAFD1, AC012313.9, C15orf61, WNT10A, MCOLN3, PTMA, PIM3, RNA5SP443, ENSG00000256646, ENSG00000260159,
AP005273.1, GOT1, ZNF407-AS1, SLC4A8-AS1, KIAA0319, TTLL7, PKIA-AS1, RAI1, TRGV3, MRPL49, ZNF212, POU2F1, TBC1D17, PELP1, TRAV34, ZNF622, CCDC152, ZBED8L, GFOD2, MEIOB, ENSG00000227179, PPP1R3E, ADGRB1, WDR53, HSPA2-AS1,
AC005342.1, ENSG00000257912, ZFTRAF1, POLR3D, PIWIL2, PTGES3L-AARSD1, CCNG1, EXTL3, ZNF321P, ENSG00000256311, MPPE1, CENPT, RIF1, ENSG00000225979, USP37, MYOF, Metazoa_SRP, AP3M1, ATP1A1, SEPTIN7P9, NHSL3, CHPT1, AC007100.1, COASY, ABCF1,
JSRP1, LPGAT1-AS1, AC110603.1, TFE3, TMEM11-DT, PIK3CB, CHCHD10, RPL23, TEP1, ENSG00000215878, CPLX1, CHMP5, SEC24B, ST6GAL1, ARL2BPP10, GGT7, NCK1-DT, MON1A, FBXL18, PASK, RABEP2, LINC01783, SNORD14D, AL022313.2, LOC124903100,
SLC3A2, PODXL, GDAP2, ZFPL1, AACS, ZDHHC9, TYW2, SLC1A5, ENSG00000253320, AC011773.1, HK1, MED28, LARS1, LINC01134, ENSG00000276784, LINC01465, ZNF512, REXO2, MIR4703, BARX2, INPP5F, AP004609.3, SAP30L, PTCH1, RPL17P31,
AL031432.3, CSGALNACT1, RBMXL2, ENSG00000272195, DISP3, RPUSD1, ENSG00000276496, ENSG00000270316, PLK3, CCR5, IFI27L1, RPL6P12, PHLPP1, DUSP12, SMPD1, MYOM2, CD300LF, TBC1D19, EXO1, TUFM, SLC37A3, FAM43A, ITFG1, TRCG1P, AC010729.2,
TRIM10, PRRG4, NUP188, HNRNPH3, LTO1, NDUFA11, ZNF189, LOC124900268, NSUN6, ENSG00000258325, CSGALNACT2-DT, PPP4C, RIOK3, BCKDHB, LIPG, SPRED2, PDE4DIPP6, AF127936.1, MFSD12, YWHAH, WBP2, SAFB, VDAC2, ANXA6, DNAJB1,
OGDH, RETREG3, ANKRD34A, ENSG00000279879, CHLSN, SH3TC2-DT, ENSG00000256825, ENSG00000255568, CBR4, CTNNA1, STK11IP, EEF2KMT, CENPL, ARMH3, C2CD2L, TSC22D1, CFAP97D1, RPL5P16, PRPF18, SMAD2, ENSG00000214900, PLEKHA7, PMS2P3, ASPSCR1, LCP2,
TJP2, MPRIP, JUND, MRPL39, ARAP2, RAB4A-AS1, FNDC3A, GIMAP2, STK16, CLIP2, ENSG00000245552, SLC7A5P1, CCDC62, CD68, HIRIP3, XPO1, SLC35B3, ENSG00000227236, TMEM203, TERF2, TRAF6, ENSG00000202360, ZNF84-DT, TTI2, CFAP58,
DOK3, PHACTR2, HTR7P1, NRG2, MT-TF, ENSG00000187534, ACAN, RAF1, EIF2B2, SBF2, TOM1L2, ZFHX4, C19orf12, AC137590.2, SUPT20H, DDX19A, TNFSF12-TNFSF13, ANO1, ENSG00000229511, WDCP, TSNAX-DISC1, DEF6, EGR4, AC110769.2, AVPI1,
PLAA, RTN3, TACR2, HMGB1P34, MAPK8IP2, LSMEM1, DUSP22, SMARCD1, NAPEPLD, GPRACR, HEXIM1, IP6K2, DEDD, UBXN1, CTDP1, EXOC7, PPP2CA, BEND6, PIRAT1, COX16, TEF, OXNAD1, ENSG00000247317, PGBD1, NAALADL2,
ATF7-NPFF, BRF1, ADAP2, PTGES3L, UPP2, ZNF436-AS1, GCC2, MRPS24, FAM120A, STAT1, TMEM121B, ENSG00000273571, ENSG00000271741, TMEM38B, MIR584, SDHAF2, REL-DT, EDIL3-DT, ENSG00000213594, SUCLG2, PLA2G4A, WDPCP, AL449423.1, TFAP2A, VPS4B,
IDE, SNTA1, GSTK1, VPS51, GIMAP6, ARHGAP29, AC103691.2, LRCH3, LINC03146, ENSG00000255182, MIR2113HG, TMEM26, SPRY4, FDXACB1, ASCC1, SNRPA, FAM86DP, AC132872.1, NARF, RNU11, SLC30A7, ENSG00000231991, KCTD10, CCR5AS, AC012321.1,
SAT1, H2BC20P, FOSB, STAM, ZNF652, TBR1, DARS1-AS1, PIK3CG, SNORA74, UPRT, AC007405.3, POLR2D, ZCCHC2, ENSG00000255254, ENSG00000266969, MRPS31P5, MIF4GD-DT, AL354707.1, CHPF2, GALNT6, ATP10B, MIR3160-1, MIR4276, PPP2R1A, MED28-DT,
TMEM254, AC007834.1, OGG1, MRPS10, HIP1, ENSG00000215452, LOC124900561, KIF3B, ENSG00000268870, NUP155, ACP3, SIN3A, AC027763.2, SNAPC2, GHRL, SYP, ENSG00000259251, RNF126, CIAO1, NACAD, EFHB, ATG16L1, SRPK2, SLC36A1, AC010327.5,
MIR6815, ENSG00000260669, ENSG00000255507, SYCE2, AC012560.1, AC093512.1, ST7-AS2, MIR4729, COA7, HIF1A, TXK, SLC15A3, ENSG00000230185, THAP8, LRPAP1, BTG3, APCDD1L-DT, ABI2, DANCR, LINC02067, HPS6, TEAD4, PEX7, AC007881.2, PLAC8,
AL136172.1, PSMC6, INO80, NHLRC2, REX1BD, RANBP9, SOX9-AS1, MRPL38, CCDC146, HNRNPA3, CD99L2, AP1M1, AC021188.1, ZNF696, ENSG00000258569, SPNS3, OTUB1, KDM5A, PEX11B, SPECC1-DT, MIR4436A, ANTXR2, CCDC34, CEBPE, AP5S1,
ERP44, DNTTIP1, RNU5D-1, AC112236.2, FST, FHIP1B, AC005786.2, AC018926.2, SLIRP-OT1, KDM6B, DXO, MXD4, SLC39A10, TTF2, ENSG00000267604, LOC107984948, GTF2E1, GFRA1, RUSF1-DT, FAM187A, NUDT8, GLDN, ROCK1P1, HSPB6, ANKRD11-AS3,
VAMP2, UBXN4, UCK2, STRN, LRP10, ENSG00000272273, ZNF706, MAPK6, NICN1, TRIM25, CLEC2D, HSD17B12, GADD45GIP1, PARP11, ECHDC3, AC084036.1, HSPA1B, RBAK-RBAKDN, SPECC1L-ADORA2A, POGLUT1, YARS2, DNAAF3, ENSG00000230385, SORD2P, ZNF300P1,
AC067817.1, KIAA1191, TEC, FRS3, OXA1L, PCCB, ZNF138, RNU4-77P, AL161756.1, TNC, MIR3667HG, FRMD3, THAP7, CAMP, EIF2A, GSTP1, AC007950.2, EAF1, UROD, USP10, SYNJ2, DTD1, PYGO1, SLC33A2, RPGRIP1L,
NCOA7, LMAN2, TUBB2A, MED29, ENSG00000268858, LYL1, AC010333.3, ENSG00000233268, SESN2, NDUFS2, HDAC4-AS1, THUMPD3, EHD1, LINC01563, WDR46, NUTM2A-AS1, SCARNA17, NBEA, REPS1, AGPAT3, ACACB, CFDP1, SKIL, AVEN, CDPF1,
RFX8, NFE4, TFPT, ENSG00000224647, ENSG00000258101, PKN1, SNCA, CADM1, C3AR1, KHDRBS2, C14orf119, APOBEC3AP1, IRF2BP2, TTYH2, AC243965.2, ENSG00000234800, MIR3934, LOC101929698, ENSG00000280194, TRBV13, AL049597.2, OXSM, WDR24, MT-TY, ZNF678,
ENSG00000229334, OSGEPL1-AS1, SLC4A7, AC064801.1, ENSG00000233975, ISCU, YIPF7, EHBP1L1, IFIT2, KDSR-DT, STAT6, TOP6BL, ATXN7L3B, RN7SL346P, ENSG00000248275, AC012615.1, DMAC2, FSTL4, RPS19BP1, DIS3L, SBDS, ETV4, GOLGA8A, PCGF5, ZNF473,
CXCR5, VGLL4, FIBP, CYTL1, DCDC2B, MIR320A, KDM4D, SLC37A1, ENSG00000267265, SNHG20, DYNLT2B, SETMAR, ATP6V0A1, NSA2, PEX11A, AC002472.1, PABPN1, ENSG00000258752, ZFP36L1, GASK1A, TMEM222, ENSG00000264176, ENSG00000228404, ENSG00000235674, VPS26A,
FBXW8, EML1, APOA5, AL020996.1, MTMR7, CNOT6L, ZNF256, TICAM1, ENSG00000231188, PFKFB2, DPY19L2, RNASEH1, FLJ30679, UBN2, UBE2D2, ENSG00000226212, SPRY1, MBD4, NR2C1, ENSG00000259164, GRM7, SLC18A1, AC130371.1, GLS, LOC101927018,
PGM5P2, IMPDH1, TOP2A, ABCG2, TBPL1, ZFY, ENSG00000271077, ENSG00000266312, AC008906.2, OVCA2, CPEB1-AS1, GSN-AS1, AK3, AMPH, PCLAF, NUP210, LINC02454, ENSG00000275871, RNU6-792P, ENSG00000235323, PXN, SHISA5, SMARCA5, ENSG00000256206, NCKAP1,
TTLL5, CKAP2-DT, LOC102724023, AC022113.1, TMEM79, SPG11, ALAD, VKORC1, CNN2, PRPF4, FO704657.1, DCP1A, RNU2-63P, STK25, LINC03040, RNF144B, ENSG00000183308, GPR137C, NUTM2B-AS1, MYO9A, TUBGCP3, ENSG00000256248, PLEKHA4, SLC66A3, STXBP4,
ZNF672, BMAL2, BNIP3, RECK, SLC16A3, KHDRBS1, SNORA61, NSMCE1, NUCLEOLIN, MIS12, ABCD4, ENSG00000272894, GLUL, ENSG00000248121, CD300C, RNF166, ZMYM2, ENSG00000280221, AMIGO2, P2RY8, ENSG00000235617, LATS2, ATP2B1, PDE4C, LINC01275,
CHCHD1, AC084756.1, PRKD2, FCRL6, CHD3, SPPL3, TNFRSF12A, DLGAP4, PDCD7, RNY3P11, FAM53A, FAM228B, AC110285.5, CDCA7P1, ACO2, USP35, SRI, NRARP, GTF2H3, SRSF9, CHILL1, MIR151A, DCAF12, DMAP1, RNA5SP55,
AP003392.4, ALDH3B1, ENSG00000234881, CEP126, MIR4482, DBNDD2, TIAL1, NUCB2, FBLIM1, GRIFIN, GOPC, TCEANC2, NCSTN, PET117, PEDS1-UBE2V1, ENSG00000272916, ENSG00000276229, CRADD, MIR3155A, NDUFB7, DLX1, KAZALD1-DT, GNAT1, Telomerase-vert, NAA50P2,
STRAP, ENSG00000228288, LOC101929297, GLYATL1, DHPS, TAF7, COA4, CENPH, ENSG00000253385, HINFP, WDR81, DYSF, RUVBL1, NBPF3, C1GALT1C1, ZNF773, MOB1B, AHRR, MAK16, ZC3H4, TAX1BP1, KIF13A, TATDN2, ATP6V1G2, E2F8,
RPL32P3, EPS15-AS1, HSP90AA1, MESD, YARS1, CMTM7, LRRN1, MICALL2, SNHG33, TRAF3IP2, CHMP2B, LPCAT3, LSM1, MON1B, MAPKBP1, BARHL1, ENSG00000260475, ZNF333, AGPAT5, AL590787.1, SMAP1, NAE1, CZIB, VAT1, SNHG31,
CRYGD, CIB1, MRPL21, AC108449.1, ENSG00000264668, AP000350.5, ENSG00000212127, TMEM41A, AC069213.1, MIR2278, NOL3, PPP2R1B, POLR2L, MNT, ENSG00000279152, USP54, AP3S2, S100A4, TOE1, AC087289.2, ARF1, DOHH, SEPTIN7P2, MORN1, GFY,
TAPBP, DDX39B-AS1, SKIC3, HHEX, FA2H, HCG18, SNRPG, SYT17, RAB43, TMT1A, ENSG00000246323, AC025287.3, PLBD2, GMCL1, SYK, SORL1, AC244453.2, TTC5, LINC01089, ENSG00000263809, BUB1, PCYT1B, ZNF341, DNAJC13, KCNIP1,
KRTCAP2, TTC14, ZKSCAN8, ITGB8, RBL2, RARG, FAM227A, MILR1, RAD51C, CEACAM4, COX17, MT-ND4, DDX41, FEM1B, RAI14, RAB32, ZNF691, ENSG00000279161, YIPF3, PI4KB, DBF4B, MIR4766, ENSG00000254635, ARB2A, ERICH6-AS1,
HAUS5, AL162311.3, MT-TD, GAREM1, FANCD2, SENP7, RPL27, HRK, C19orf48P, AC026458.2, ENSG00000245468, PRR4, DRG1, GPANK1, EIF4ENIF1, AC009336.1, AC093484.2, PITPNA, ENSG00000280042, SPATA16, ADAMDEC1, ENSG00000239899, TTC39B, RNA5SP165, ACRBP,
AKAP8L, ZNF566-AS1, OSTF1, HOXA13, LDAH, GVQW3, RAPGEF6, SESN3, ENSG00000258256, MUC12, ZPR1, STAMBPL1, ENSG00000279005, MAP7-AS1, ENSG00000225506, BLOC1S5, AL137798.1, CALD1, ABHD2, NCLN, UBE2Q1, GOLGA5, HIBCH, MLN, DTYMK,
ENSG00000248978, C17orf100, CRABP1, LINC02985, COPS2, TYW1, PFDN4, RNF125, URGCP, TRAM1, POM121L2, UXS1, POLRMT, PAFAH1B3, REEP3, OAS3, ENSG00000250519, MAPK12, LOC101927702, ARPC5, AC017104.3, USP53, GRK6, THOC2, EDF1,
PCDHA2, LINC01686, MFAP4, SETP11, MTNR1B, ENSG00000230681, COLEC10, TICRR, CYB5B, ENSG00000254618, EXOG, ARHGAP19-SLIT1, PDPR, SCAANT1, SASH3, YAP1, UTP18, SYCP2, GPR146, EBNA1BP2, ARHGAP45, P3H4, MPZL1, RNU1-1, ZNF18,
SENP1, ZFAND1, MIR125A, RTCB, UBE4B, AGBL5-AS1, LEPROT, RNF170, RN7SL108P, GNA15-DT, PPP2R3C, RAB3A, KLC2, RAD23A, CWC27, RNF213, ENSG00000244879, TMED5, CPAMD8, RPL7, TARS3, ENSG00000279908, MIR142HG, LGALS9C, A3GALT2,
POLE, HK3, ENSG00000250129, GSTT4, RUNDC1, GPR158, ENSG00000258529, TCF4, NDUFB2, AC022146.2, BX323046.1, HOXC4, GAMT, C8orf88, ENSG00000272410, IGHV3-6, PEX13, ARFIP1, MYBL1, LOC124901075, H4C13, DNAH11, DAXX, VWA5A, GLYR1,
MIR5093, HNRNPA3P17, BTBD7, KIAA1143, AC008750.5, C11orf58, ZNF784, LYPLAL1-DT, ENSG00000230155, AC083880.1, ENSG00000268336, TRIB3, WDR93, TPST2, UHRF2, TNKS2, TICAM2, MMACHC, TRDD3, FBXO43, MAD2L1BP, AC020658.2, RPS25P10, AGL, LGALS8-AS1,
HDIP1, LIG1, CREBRF, AP001099.1, TRAIP, ENSG00000231294, LINC00355, ENSG00000258011, AL132711.1, FRAT1, PPIH, BABAM2, LINC02453, AC009522.1, PITX1-AS1, MIR155HG, HJURP, CFAP418, AC005740.4, DUSP3, DBI, AL138831.2, PIK3IP1, VOPP1, METTL2A,
CHEK2, RPS6KA5, ICMT, ALMS1, NEK8, KHNYN, ENSG00000235354, TJAP1, PEX10, IGKV1-12, GLIPR1L1, PPP2CB, ENSG00000278013, TAB1, KAT8, PSTPIP2, MARCHF6, MAPK9-DT, PRKAB2, BIK, SPON2, DNAJC18, TMEM214, ENSG00000267764, BTBD9,
MC1R, TPM1, RPP30, TM6SF1, UBE2E3, SAP18, GNB4, CRTC2, DGCR2, SAP30-DT, PGRMC2, TNS1, NME6, PIK3CA, ENSG00000250651, PBX3, ENSG00000254436, COQ2, RING1, MT-TA, ENSG00000256861, LOC101927609, NUP88, ENSG00000267519, SMARCAD1-DT,
CACNB1, RAB27A, ENSG00000253582, AL137230.1, AC121761.2, IGFBP7, PHYH, FAM86B1, DEFB123, USP7, DOK2, MAP3K8, EEF1AKMT1, B3GNT2, VSNL1, CYB5D1, AL158211.2, SLC2A9, RWDD1, CEP164, RGPD8, CCDC137, ENSG00000279396, PLD3, UQCRHP1,
RNF40, NLRP7, CA8, NOL4L, ENSG00000200084, ZNF225-AS1, AL356489.1, TMEM170A, ENSG00000141979, PSMB8-AS1, NAA16, AP2S1, PTK2B, ENSG00000283251, DDB1, DNAAF11, EMSY-DT, CCDC174, ERICH6, MIR4432HG, LARP1B, PCNP, ENSG00000279229, CUL3, CSRP1,
ANKS6, PKIB, MGME1, ENSG00000280852, ZNF384, MBOAT1, FCGRT, EGR1, FUT6, ACKR3, ENSG00000259788, RPS23, HPF1, TRIM15, HNRNPC, CLRN2, ENSG00000260170, DKC1, ENSG00000279753, SPTAN1, UBN1, DDX60L, MIR425, DLX4, ARHGEF9,
G6PC3, DEGS1, BAZ1A, STRADA, PPP1R35, AC104123.1, LBHD1, FKBP14, RNU6-1306P, ENSG00000248925, CRLS1, ANKRD27, MELK, FRA10AC1, ZNFX1, AP1G1, ENSG00000277192, FASTKD1, AP2M1, TOMM20, RPP25L, SDHAP1, ZNF367, SNHG21, QPCT,
POP1, ZNF589, VPS33A, PITPNM3, TSSK6, C19orf53, GSTO1, SYNJ1, ENSG00000228506, DTX4, MLANA, TMC6, GON4L, POGK, ZNF286A, BRCA2, SRRT, ENDOD1, SCARB1, CCRL2, LTBR, RRBP1, TSPAN4, ZNF521, RNVU1-21
